# periventricular stratum of isBL

Organism: Mus musculus (genes given as human orthologs)
Source: Harmonizome dataset Allen Brain Atlas Adult Mouse Brain Tissue Gene Expression Profiles
Set type: tissue
Association: gene-tissue associations by differential expression of gene across tissues
Measurement: gene expression by in situ hybridization

High expression (432):
EVA1C, SLC6A4, CNTN1, TPH2, SLC19A3, CDYL2, MCEMP1, CTHRC1, HDAC6, KIDINS220, SLC10A2, HK1, HS6ST2, CLPP, CCT4, PCDHAC2, PCDHAC1, CCL28, AGR3, HCRTR1, DLL1, SLC39A7, LRPAP1, MRPL35, DRC11,
RIMKLB, SLC22A3, SHMT2, LRRC43, GIGYF1, ABAT, MYBPH, TTC12, PTOV1, SBK3, DNAH14, IRX4, GCH1, GREM2, CD46, CNTNAP3, GAP43, PGRMC2, USP34, FTMT, ATAD3A, HSPE1, DDC, KCNK7, SNAP47,
RCAN3, TAS2R42, GSTO2, ESR2, ZW10, MOSPD2, SLC17A8, RPS17, PSMA6, STON2, STARD13, TRAPPC11, SLC10A4, CSTA, PSME1, IER3IP1, TJAP1, KRTDAP, TIMM17B, FH, EN1, TECR, EEF1A1, P4HTM, DTNA,
HSF5, GNPDA1, PAX5, MAOB, RPL12, CLCN5, MAB21L4, SPAG16, CASTOR2, HAUS4, PSMG1, FAM149A, GPALPP1, OR8I2, TSR2, SH3GLB2, SCRIB, CAPSL, SLC22A25, CXCL2, SH2D7, TCAF1, SPG7, CUL4B, SLC18A2,
GPC5, MAN2B2, MAGEB5, HTR1A, ERAP1, AS3MT, RAB34, VIT, FGD5, TMEM212, PTBP2, PRMT2, FCHSD1, RHBDD1, SAXO4, OR2B11, USP39, TMEM33, RRM2B, SNRPD3, C19orf44, CARMIL3, GAB2, NBR1, RGS2,
CGREF1, RTRAF, RALYL, MAEA, RUNX2, IBSP, BACE1, MIS18BP1, RPL23, MASTL, PSME2, CHPF2, ARHGAP12, KIF3A, HM13, HPRT1, NCAM1, ZNF773, LRRC46, PTPN11, ATG12, NCAPH2, ANKRD24, ABCB10, CACNA1S,
HDAC3, CLPTM1, CRYBA2, ZBTB2, FAM184A, PRKCQ, TTLL8, UBAP2, AIDA, PSMB2, SERPINB8, C20orf96, PMVK, HCAR2, RNF166, LAMP3, HPS1, TAS2R16, TMEM114, PAFAH1B3, SERGEF, TRMT112, SPAG6, SHOC1, GANAB,
PCSK7, GYG1, ISM1, DUS2, TMX1, SNX6, AMIGO2, SLC35G2, YARS2, MANSC4, VWA5B1, GIP, RIT2, ACACA, IFT46, SRSF10, MCRIP1, UCN, CXCR4, LHX4, ERO1A, PON3, FANCL, SOD1, TNS1,
AGPAT4, MXD1, MVK, DYNLT4, FAM8A1, COL4A2, RPS10, GALNT2, LAX1, CBLN4, CFAP44, LRRC47, VAV2, CDH23, GLYR1, TMX3, MAP3K2, CFAP43, CCDC78, PGM1, MAP3K8, MAST1, NAV1, CHAT, RPL8,
GATAD1, CDHR2, NAT8B, GNS, SETD4, BEND7, DLEC1, PGAP1, RPL5, CDHR4, IL1R1, DRG1, MAPK15, METTL27, CASP8, FBXO3, LRRC41, AK7, SFXN1, KLHL22, PLEKHG4, CLSTN3, SLC6A2, WWP2, IDUA,
RNF170, RRAGB, DGKA, RPS6, LIN7C, DNAJC12, ITGAD, CFAP100, ZNF559-ZNF177, LSR, VPS33B, CTTN, SPTSSA, CYP2S1, DISP1, CD36, NFKBIL1, CDS2, CLCN3, SPX, WNT5A, STK33, MAPT, LRRC36, USP9X,
POLR2M, PRKRA, DGKQ, PLCE1, ZNF628, LIMS2, MAOA, FEM1B, FSIP1, RAPH1, PTDSS1, RABEP1, TSPAN6, TULP3, CRAT, SPAG4, DAND5, GTPBP4, COPS6, CCT5, CLPS, HPF1, DRAP1, RBM6, UCK1,
DNAAF3, TMEM175, RNF34, MDM4, BLTP1, UQCRFS1, SLC35E3, KRT4, RTP2, RPS26, EEF1E1, IQCF1, PANX1, SLC71A2, TEKT1, C10orf53, FBXL13, FDFT1, VAT1, AASDHPPT, PAQR6, ADH4, CNTLN, ATG2B, CUBN,
MIER1, PTCHD1, NMNAT2, GOT1L1, CRIP3, AMPD2, WIPI2, MAK, CHCHD1, LCTL, MAFK, PRPF18, RCN2, TM2D3, TTLL9, SEC24A, S100A10, HSPBAP1, GP1BB, RAB9B, EMP2, SPATA24, PQBP1, HTR1B, BSDC1,
RPN2, PHKG2, SMIM5, PCM1, SLC17A4, CA9, GLRA2, NTN3, CCT3, B3GNT5, EXOC5, CTBP2, PYGM, OPRL1, CFAP157, NCCRP1, COX7A2L, GPR63, ARMC2, STX3, ACP6, PTCHD4, ODAD2, UBXN7, RACK1,
RPL30, PCSK6, GMPPA, PANK4, ZFC3H1, CFAP141, BSCL2, ACTR10, SNX33, G6PC3, TRIM66, CALCR, ZBED5, RUFY2, PFKFB3, ASB4, FAM47A, PCDH11X, TRAP1, RBM14, SNCB, CDH22, ASL, ADCY7, GALNT4,
GABPA, AMZ1, SNX32, CHAF1B, PNN, DNAH12, ZBBX, CASP9, DUSP26, NOP10, IRX1, SOX15, PBDC1, TGFBR2, ANTKMT, RPL37A, AKR1B1, NDUFA2, SUSD2, UAP1L1, LIPT1, RECQL5, GFRA3, ELP1, ZCCHC17,
HYPK, LNPEP, JADE2, RAD9A, DENND3, SLC4A3, TRAPPC3

Low expression (323):
ORC5 SERPINA10 IL31RA KLF10 FBP1 SP6 DAB2 EIF4EBP2 F10 EBP TLR6 ALPI SFTPA1 APOF YIPF7 STPG3 INSRR PDZK1 SULT1B1 INF2 TDRD3 NIPAL1 CD96 OXGR1 PTBP3
RADX COXFA4L3 KRT36 NMI UBE2W TSSK2 CDC20 ANKAR SLC4A11 PRKD3 ITK NOAZFP GPR152 SOCS6 FBXO6 DCTPP1 GDPGP1 SMIM24 SEC14L3 ELOVL4 ORC1 MPG PKHD1 TRDMT1 ARHGAP10
UGT2A3 SDS RBM20 HOXB9 SOST FSCN3 F2 CSTF2T PHF21A RFC4 MATN2 GDNF FNDC7 SPMIP10 OR11A1 TNFSF4 ICAM2 IL17RD C11orf24 IL1A ANTXRL C8orf33 TSLIG3A PRSS23 NUDT13
SYNJ2 EEFSEC HEYL HLF PHKG1 RIPK1 ADGRE1 RGS19 MATN1 LYRM2 RGR CSRNP2 PPP1R3G HHIPL1 POP1 MCUR1 HAUS7 PTGES3L DNAAF19 FAF1 PXK GCAT GPHB5 YIPF4 IGFBP1
NANP ZNF627 OC90 C2 CFD TCL1A LUM MTX1 TNFRSF25 LKAAEAR1 TRIM54 DNASE2B ESRP2 BLVRB YOD1 C1orf53 CLHC1 POU4F2 LOC100129520 PABPC1 ELOVL3 TSSK3 ECM2 BET1L KERA
QRICH1 TMEM120A FYB2 MEF2D TIAM2 TMEM267 ABHD16B REEP4 ALOX5AP OR13G1 IL24 CCDC148 COX10 SIGLECL1 FXYD5 AOC3 ATAD2 MRGPRX2 ZCCHC24 SH3BP1 LYG1 A1CF FAM171A2 GBGT1 KBTBD11
ART1 GCFC2 RALY IGF2BP2 BLM HIP1 MYH3 GYPC SCGB1A1 HYCC1 USP1 GNRHR CST9L FADD ATF7IP2 CIMIP6 SULT2B1 PFN3 TMEM202 DNAJC5G SPTLC3 PIERCE2 FHL2 FAM151B TMEM220
DEGS2 ANKRD22 ZWILCH CYP3A5 ATXN1 DNAJB11 GPX6 NCSTN HLA-A CEP290 VCPIP1 HYAL3 MOCS3 MCEE STRA6 F13B ISX CRISPLD1 ARHGAP22 LECT2 CCN2 PRX PAPOLB INPP5D ZNF436
CERS6 SSH1 MED26 RCC1L SLC25A45 RRP36 BAMBI DAZ2 HERC6 ASB10 COX7A1 FGFR1OP2 GKN1 SLC9A1 IL18 REM2 CDK19 LDLRAP1 LIMD2 RTN4RL1 CTSW GPT LDB2 C9orf152 CLBA1
NCAPH NR6A1 SIGLEC10 SCAMP2 ERF GSG1L CALML4 KAT6A CCRL2 ARID3A TOR1B SPATA2L ADARB1 CLDN18 CCL21 ERCC4 SLFN12L DOCK8 NOL11 CD5 RNASEH2B CLPSL2 APBB1IP BAIAP2L1 FOXF1
NUMB POLA1 ARHGAP15 CCDC12 A4GNT KNG1 VPS37C TPD52L3 SPATA21 NAB2 RCN3 PTGDR2 TOX3 THEM5 KRT28 ZNF605 TMEM196 RGS7 IGFBP6 FAM81A MRGPRX3 MS4A1 CCDC14 REEP6 FGL2
FTSJ1 ZBTB37 ARHGAP30 B4GALT2 SORBS2 HOXD13 TBX19 GFM2 PROZ TRDN FBXL18 LCN8 C1orf146 ITPRID1 ABCA4 GET3 EXO5 FOXO1 SORCS2 CNKSR1 BTBD6 NEURL4 PROS1 MAP7 PLCH2
XRCC6 NAIF1 EEPD1 HSD3B1 CIZ1 TUSC2 SERPINA6 NOC2L SLC39A8 INPP5B NXNL2 MET SPATA19 MDFIC ASIC5 ITGAE GCC2 SMARCAD1 OR4K1 RUSC1 TAL2 PPP2R2C ANPEP
